Organism: Homo sapiens
Source: Harmonizome dataset GO Molecular Function Annotations 2015
Set type: molecular function

Genes (738):
KIF19, DYNLT3, DDX59, ATP6V0A4, ATP8B4, NSF, RAB15, GUF1, ABCC10, CHD1L, RRAGA, WRNIP1, MYL6, PSMD6, RABL3, TUBA3E, MSH2, DYNC1LI1, TOP2B, DYNC1H1, DNAH12, GTF2H1, ABCB8, SMARCA2, DDX54,
MTREX, RHOU, SMARCA4, RHOG, GEM, PIF1, MYO1D, ADSS1, KIF9, TWNK, FXYD2, ATP5F1C, MX1, DNAH9, ATP9A, GNAL, ABCA7, GFM2, PSMC2, GBP6, ATP13A1, ATP6V1C1, ATP8A2, DHX33, XRCC6,
RAB1A, RASD2, ABCG8, ABCB6, RAB11A, GNB1, RAB40AL, MRAS, PTPA, HSPA5, MX2, DDX50, YTHDC2, NKIRAS2, GNAT2, KIF13B, RAB38, ERCC2, RNF112, TAPBP, RFC5, BTAF1, KIF23, TCIRG1, MYH6,
RHOT1, ABCC9, MT-ATP6, EIF4A2, RHOD, RAB32, DDX21, DDX20, MYH10, HLTF, ATP11B, KIF3C, RAB4B, GNA12, VPS4B, ABCA10, DDX24, RAB14, AGAP3, ARF4, ABCC1, DDX28, RAB9B, ATP1A1, MTG2,
GNAO1, MNAT1, DHX30, MYO18B, ATAD1, MYH8, MYO19, DYNC2H1, ATP6AP1, RAD50, DDX5, KIF2A, RAB17, GFM1, DIRAS3, MYH9, MYO15A, MYO7B, G3BP1, STARD9, GNA11, GBP3, RAB42, LONP2, DHX16,
DDX51, PSMC5, MYO1A, EP400, KIF27, SEPTIN5, MYO5A, DYNC2LI1, ABCB7, RAB23, DNAL4, RAB37, ATP10B, SETX, TOP2A, ATP5PO, GNL1, ATP5F1A, DDX42, CDK7, LONP1, DCTN2, ATP6V0A1, DYNLT2, ERCC6L2,
KIF18A, KIF1B, RUVBL2, IGHMBP2, TUBB2A, DDX10, GNG10, RECQL4, GBP4, TUBG1, RHEB, ANXA1, BRIP1, ABCC12, MCM7, ATP9B, RAB8A, RALBP1, ATP10A, MYO16, KIF16B, EEF1A2, MYH2, CDC45, GNAZ,
RIT2, GTF2H4, SMARCA1, KIF4B, RAB31, ABCB11, KIF6, GBP7, DMC1, RBBP4, EIF5B, DDX11, SHPRH, RAB6B, RNF213, SMC1A, PEX6, KIF5C, RAB30, ABCC6, DYNC1LI2, RAB43, SAR1B, FIGN, ABCA5,
TAP1, MCM5, MT-ATP8, RAN, ATP6V1G2, DNAI2, RAB27B, RAB3B, RAP1A, HFM1, SRP54, GNA13, GTF2F2, ATRX, RAD54B, ATP2A2, RALB, LONRF3, RAB8B, ARF5, DNAH11, SUPV3L1, CCT8, CHD3, TUBB4A,
RAB3C, ARF3, RAB12, MTIF2, ARFRP1, MYH15, ATAD2B, ATP7A, CLU, GBP2, LONRF2, RRAS2, ATP4B, RAB5A, FANCM, RAB9A, ATL3, RAB1B, GNAT1, CHD2, GNB5, DDX39B, KIF5A, GTF2H3, TUFM,
ABCC8, ATP2C2, DNM2, ENTPD3, ATP6V0E1, OPA1, ATP6V1A, NTPCR, IFIH1, ATP8B3, ZRANB3, MOV10, ABCG1, RUVBL1, ATP6V1F, RAB19, DNM1L, ATP13A2, ABCB1, DDX31, DDX47, ATL1, DNAH14, ABCG4, ARHGDIB,
MYL3, ATP13A4, ATP2A3, KIFC1, GNA15, DDX43, ATP13A5, GTPBP1, ABCD4, RAB25, VCP, MYO1B, ATP5ME, ERCC8, RRAGB, RAB2A, SKIC2, DYNLT1, ABCG5, RAB5B, TUBA4A, GNG3, KIF21A, ARL1, HSPD1,
EIF5, RECQL, ARHGAP5, DDX19A, SRPRA, RFC4, LONRF1, RRAGC, ABCB5, MACF1, HSPA6, GTPBP2, ABCC3, GSPT1, MCM2, GNAI2, ATP6V1H, DDX49, DHX9, DDX56, XRCC2, DDX6, RAB24, RSF1, ABCB9,
ABCA3, MDN1, ATP13A3, KIF25, NBN, RAB34, SMC3, DHX32, CCNH, DYNLRB2, ARF1, RFC1, MYO1G, ABCF3, CHD5, RAC1, MYO7A, ABCA1, ATP8B1, KIF2C, RHOJ, DDX27, GBP1, TOR1A, DNAH5,
RAB7A, SMARCAL1, DCTN1, ATP8B2, MYO3A, MYH7B, RAB29, HSPA8, KIF15, ATP5PF, ATF7IP, ATP1A3, ENTPD6, DHX15, DYNLL2, PSMC4, ABCD3, ATP1B1, ATP5PD, ATP2B3, KIF1C, PSMC6, ABCA9, DDX18, DHX34,
MYO5C, ATP5PB, RND2, DDX25, TUBB3, MCM3, GTPBP4, MLH3, ARF6, ERCC6L, GNGT1, RAD51, ATP5MG, RIGI, RAB39A, ATP6V0C, GPN1, ARL4D, HELLS, RAB40B, ABCA6, ATP5F1B, GSPT2, RAB35, ATP1B3,
EFL1, ATP5MF, MSH6, RND1, GNG11, KATNB1, TUBA1B, ABCF1, MYO1F, ATP11A, DNAH1, ACIN1, ATP4A, TUBAL3, XRCC5, CHD9, SRCAP, UPF1, KATNA1, RAB36, ARL2, ATP6V1G3, DDX52, TBCC, ABCC4,
RAB4A, DDX60, DYNLRB1, DNAH7, DHX57, SMARCA5, RHOBTB3, DHX29, ABCG2, DQX1, KIFC2, LRRK2, DNAH2, GTPBP3, KIF4A, CHD8, TUBB6, DDX19B, KIF3B, INO80, KLC3, PEX1, ATP6V1E1, RAB3A, VPS4A,
KIF18B, ATL2, DYNC1I2, RHOF, RAB28, DHX35, RHOA, CENPE, NUDT1, TUBB, DHX8, RAB11B, ABCD1, DNM3, GNG5, IFT22, DHX37, CFTR, DDX3Y, RAB22A, RALA, RAB40C, TOR3A, DDX53, ATP6AP1L,
MYO9B, MYL6B, GNAI3, TOP1, KIF20B, ENTPD2, RAB3D, BBS4, DDX39A, PICK1, DYNC1I1, TUBB1, GNL3, RAB33B, IDE, DDX46, TRIM23, MYO10, RAP1B, MYO3B, GNAI1, APPBP2, ARL3, DICER1, ABCA8,
HBS1L, DNAH3, RHOQ, RAB10, OLA1, FBH1, BPTF, ATP6V0D1, DHX58, PMS2, ASCC3, TUBB4B, RASL10A, ATP2C1, RFC3, TTF2, DDX60L, ATP2B1, ABCA12, FIGNL1, WRN, DYNLL1, MYH14, CHD6, ATP6V1B2,
ABCD2, GNAQ, TUBB2B, DNAJC27, KIF21B, DNAH10, MSH3, XRCC3, KIF2B, DNA2, GIMAP7, KIF13A, KIF24, RAB6A, ABCE1, MYH7, MSH4, MOV10L1, EIF2S3, GNL2, GNL3L, DIRAS1, RAB5C, DSCC1, ABCA13,
MYH11, SWSAP1, RAB33A, CGN, KIF3A, TUBD1, HELZ2, DDX3X, CDC42, DHX36, MYO9A, EIF4A1, KIF22, DDX55, CHD1, ABCA4, ATP6V0E2, ATP6V0A2, RAB27A, KIF17, DDX41, VWA8, MCM8, RAD54L2, MCM9,
RECQL5, MFN1, RAB13, GNAS, KIF11, CHD7, ENTPD8, PMS1, NOA1, RASD1, KIFC3, MYO6, ATP2B2, DNHD1, GTPBP10, RAB18, RHOT2, TUBA1C, MYH1, ATP11C, RAB39B, AK6, REM2, ARL4C, CHD4,
TOR1B, EIF4A3, SEPTIN4, MYH4, ABCB10, TUBB8, RAB6C, MYO5B, KIF26A, ATP8A1, DDX17, RAB21, GET3, TAP2, ATP5F1E, ATP7B, TDRD9, KIF7, EEF1A1, RAD51B, ABCC5, ARL8B, ATP12A, TDRD12, SPAST,
KIF14, KIF26B, KLC2, TUBE1, RERG, NAV2, SEPTIN9, ERCC3, ABCC2, CRBN, ATP2A1, RAP1GAP, ATP1A4, RAD54L, EFTUD2, MSH5, RAC3, KIF1A, RAB26, GNB2, ATP6V1D, RASEF, DNAH8, HELB, MYO1C,
RND3, ERCC6, CGNL1, PSMC1, MLH1, PCYOX1, MYH3, GNAT3, RABL2A, GNGT2, RAB20, ABCB4, RFC2, NKIRAS1, ABCA2, ATAD2, RAD51C, KLC1, KIF12, ATP6V1E2, RRAD, TNNT3, MCM4, TOP1MT, GNA14,
ABCC11, RTEL1, ATP10D, IFT27, DNAI1, RAB2B, DNM1, LSG1, CARNS1, ATP1A2, KIF5B, HELQ, DNALI1, KATNAL2, GNG8, RRAS, ACTC1, RAP2A, ATP6V1C2, ATP6V1G1, RAB40A, DHX40, MYO1E, BLM, ATP1B2,
DDX23, TUBG2, EEFSEC, KLC4, MYO18A, RAC2, MTG1, RAD51D, DDX4, DNAH6, POLQ, SNRNP200, MRE11, MFN2, DDX1, KIF20A, RABL2B, ATP5F1D, ATP2B4, PSMC3, ARL8A, CLPX, EEF2, RAB41, RHOB,
MYH13, ENTPD1, SMARCAD1, KATNAL1, HSP90AA1, RRAGD, DHX38, TUBA1A, THTPA, GBP5, ABCF2, GNB3, MCM6

Gene set: nucleoside-triphosphatase activity
Catalysis of the reaction: a nucleoside triphosphate + H2O = nucleoside diphosphate + phosphate. (Gene Ontology, GO_0017111)
Link: http://amigo.geneontology.org/amigo/term/GO:0017111
